Halorubrum lacusprofundi ATCC 49239: curated Gene Ontology annotations
Source: UniProt-GOA
Evidence codes: EXP inferred from experiment

guanosine phosphorylase activity (molecular function, GO:0047975)
- Hlac_2318 (Guanosine phosphorylase): enables, EXP PMID:36434094

homoserine O-acetyltransferase activity (molecular function, GO:0004414)
- metXA (Homoserine O-acetyltransferase): enables, EXP PMID:28581482

purine-nucleoside phosphorylase activity (molecular function, GO:0004731)
- Hlac_2318: enables, EXP PMID:36434094
